# Hereditary Sensory and Motor Neuropathy

Organism: Homo sapiens
Source: Comparative Toxicogenomics Database

Marker or mechanism genes (6):
- AMACR (alpha-methylacyl-CoA racemase): PMID 10655068
- EGR2 (early growth response 2): OMIM 145900
- MPZ (myelin protein zero): OMIM 145900
- PMP22 (peripheral myelin protein 22): PMID 17701891
- PRX (periaxin): OMIM 145900
- RFC1 (replication factor C subunit 1): PMID 30926972

Identifier: MESH:D015417
